cysteine-tRNA ligase activity
Macaca mulatta, Gene Ontology annotations

Catalysis of the reaction: ATP + L-cysteine + tRNA(Cys) = AMP + diphosphate + L-cysteinyl-tRNA(Cys).

Identifier: GO:0004817
Synonyms: cysteinyl-tRNA synthetase activity
Parent terms: is a aminoacyl-tRNA ligase activity
Aspect: molecular function
Evidence codes: IBA biological aspect of ancestor; IEA electronic annotation

Genes annotated directly (2):
- CARS1 (cysteinyl-tRNA synthetase 1): enables, IEA; IBA
- CARS2 (cysteinyl-tRNA synthetase 2, mitochondrial): enables, IBA; IEA
